Organism: Bos taurus
Source: Gene Ontology annotations
Aspect: molecular function
Evidence codes: IBA biological aspect of ancestor; IEA electronic annotation

Genes annotated directly (1):
- HDDC3 (HD domain containing 3): enables, IEA; IBA

GO term: guanosine-3',5'-bis(diphosphate) 3'-diphosphatase activity
Catalysis of the reaction: guanosine 3',5'-bis(diphosphate) + H2O = diphosphate + GDP + H+.
Identifier: GO:0008893
Synonyms: guanosine-3',5'-bis(diphosphate) 3'-diphosphohydrolase activity; guanosine-3',5'-bis(diphosphate) 3'-pyrophosphohydrolase activity
Parent terms: is a diphosphoric monoester hydrolase activity
